Organism: Homo sapiens
Source: Enrichr library Allen Brain Atlas 10x scRNA 2021
Set type: marker genes of a cell type
Resource: https://portal.brain-map.org/

Up-regulated or higher (279):
AAMP AASDHPPT ACLY ADAR AFG3L2 AGPAT1 ALDH5A1 ALDOC AMOTL1 ANKRD36BP2 ANKRD50 APH1B ARF3 ATG4C ATOX1 ATP5IF1 ATP6AP1 ATP6AP2 ATXN7L3B B4GAT1 BAIAP2L1 BANF1 BBS4 BEX1 BLCAP
BRI3 BRI3BP C1orf216 CACNA2D2 CADM3 CBX5 CBX6 CCDC136 CCDC144A CCDC32 CDKN1B CDS2 CELF3 CELF6 CFL1 CHMP2B CHST2 COPZ1 COX7A2L CRMP1 CSTB CTBP1 CTSF CUEDC2 CUL4B
CYB5R4 DDX25 DNAJB9 DUSP26 DUSP3 EEF1G EEF2 EFNB2 EFNB3 EHD3 EID1 EIF1AX ELOB EMC7 ENDOD1 ENO1 ENOX2 EPB41L4A ERLIN1 FADS1 FAM120C FAM149A FAM204A FAM221A FAM89B
FAR2P2 FBXL4 FBXO2 FGD5-AS1 FHIP2A FIS1 FOXG1 FXR2 GABARAPL2 GABRG1 GET1 GNAI2 GOLGA3 GPC5 H3-3B HNRNPH3 HS6ST1 HSD17B7 HSDL1 HSP90B1 HSPA13 HSPA5 HSPA8 ILF3-DT IPO7
IRAK1 IVD JUND KBTBD6 KCNA6 KCNF1 KDSR KLHL9 LAMTOR1 LDHA LIMS1 LINC00869 LOC101927359 LOC101927451 LOC105374122 LOC105377565 LOC105377568 LOC728392 MACROH2A2 MAP1LC3B MAP7D1 MAPK8IP1 MBLAC2 MEGF8 MINAR1
MOSPD2 MRAP2 MSRB2 MTCH2 NAA38 NAGK NAP1L3 NAP1L4 NAP1L5 NBPF1 NDN NDUFA13 NIPA1 NIPSNAP2 NT5DC3 NUB1 NUP160 NUP205 OCIAD2 OLFM2 OSTC PAIP2 PCYOX1 PDHB PDXP
PEG10 PGAP4 PHF10 PHOSPHO2-KLHL23 PIGX PIK3CD PLEKHB2 PLPP5 PLPPR2 PNMA6A PNMA8A POR PPP1CC PPP2CB PPP2R1B PPP2R3A PRDM5 PRDX3 PRKRA PRPF19 PRPSAP1 PRPSAP2 PRRG3 PSMC1 PSMD2
PTGES3 PTOV1 PTPRN PTS PURA RAB3A RABAC1 RACK1 RANBP6 RBM18 RDX RHBDD2 RLIM RNF217 RNF217-AS1 RPL10 RPL13 RPL29 RPL35A RPL41 RPL6 RPL8 RPLP0 RPLP1 RPN1
RPS19 RPS27L RPS5 RPS9 RPSA RPSA2 RTL8A RTL8C SBDS SCARB1 SCOC SELENOT SERTAD4BP SETD6 SGCB SGTB SKA2 SLC25A6 SLC26A11 SLC32A1 SLC39A6 SMAD1 SMARCB1 SMIM14 SMIM29
SNHG29 SNRNP200 SNU13 SOD1 SPAST SRM SRP14 STAG2 STIP1 SYN1 SYT4 TARS3 TERF2IP TGOLN2 TIAL1 TM2D3 TMA7 TMBIM6 TMEM130 TMEM237 TMEM35A TMEM47 TMEM50A TMEM9 TMSB4X
TRIM23 TRIM28 TRO TRPC4AP TSPYL2 TTC9 TUBB3 TUSC2 TXLNB UBC UBE2I UBE2N UBE2S USP11 USP49 VGF VMA21 VPS28 VPS35 VSTM2L WDR82 WSCD1 XPC XRCC4 ZC3H12C
ZFAND5 ZNF25 ZNF512 ZNF736

Down-regulated or lower (36):
- ACTR3C (actin related protein 3C)
- ADCY2 (adenylate cyclase 2)
- CNTN4 (contactin 4)
- CNTNAP5 (contactin associated protein family member 5)
- COBL (cordon-bleu WH2 repeat protein)
- DIP2B (DIP2 acetate--CoA ligase B (putative))
- ELAPOR1 (endosome-lysosome associated apoptosis and autophagy regulator 1)
- EPB41L3 (erythrocyte membrane protein band 4.1 like 3)
- EPHA5 (EPH receptor A5)
- EPHA6 (EPH receptor A6)
- ESRRG (estrogen related receptor gamma)
- EXT1 (exostosin glycosyltransferase 1)
- FAR2 (fatty acyl-CoA reductase 2)
- FOXN3 (forkhead box N3)
- FRAS1 (Fraser extracellular matrix complex subunit 1)
- FRY (FRY microtubule binding protein)
- FUT9 (fucosyltransferase 9)
- HS6ST3 (heparan sulfate 6-O-sulfotransferase 3)
- KCNH7 (potassium voltage-gated channel subfamily H member 7)
- KIAA1549L (KIAA1549 like)
- LRRC4C (leucine rich repeat containing 4C)
- LRRTM3 (leucine rich repeat transmembrane neuronal 3)
- NR2F1-AS1 (NR2F1 regulatory antisense RNA 1)
- PDZRN3 (PDZ domain containing ring finger 3)
- PEX5L (peroxisomal biogenesis factor 5 like)
- PHACTR1 (phosphatase and actin regulator 1)
- PKNOX2 (PBX/knotted 1 homeobox 2)
- PLXNA4 (plexin A4)
- SH3RF3 (SH3 domain containing ring finger 3)
- SHANK2 (SH3 and multiple ankyrin repeat domains 2)
- SHISA9 (shisa family member 9)
- TMEFF2 (transmembrane protein with EGF like and two follistatin like domains 2)
- TNR (tenascin R)
- TRMT9B (tRNA methyltransferase 9B (putative))
- ZEB1 (zinc finger E-box binding homeobox 1)
- ZNF536 (zinc finger protein 536)

Gene list: Human Inh L6 SST TH
